# Fatty acid biosynthesis

Organism: Saccharomyces cerevisiae
Source: YeastEnrichr library KEGG 2019
Set type: genes taking part in a curated pathway

Genes (11):
FAA4 FAA2 FAS2 HFA1 FAA3 CEM1 FAS1 ACC1 OAR1 MCT1 FAA1
